Organism: Homo sapiens
Source: GenCC gene-disease validity submissions

Genes (1):
- OTOF (otoferlin): strong (autosomal recessive, Labcorp Genetics (formerly Invitae)) PMID:280138 PMID:282132; definitive (autosomal recessive, G2P); strong (autosomal recessive, PanelApp Australia) PMID:16371502 PMID:22906306

Disease: autosomal recessive nonsyndromic hearing loss 9
Identifier: MONDO:0010986
